increased compact bone area
Mus musculus (genes given as human orthologs), Harmonizome dataset MPO Gene-Phenotype Associations

increase in the total amount of cross-sectional area of compact bone tissue (Mammalian Phenotype Ontology, MP_0010967)

Link: http://www.informatics.jax.org/searches/Phat.cgi?id=MP:0010967
Set type: phenotype
Association: gene-phenotype associations from phenotyping studies of knockout mice
Measurement: association by various assays depending on phenotype

Genes (9):
- CTSK (cathepsin K)
- SOST (sclerostin)
- SIGLEC15 (sialic acid binding Ig like lectin 15)
- ESR1 (estrogen receptor 1)
- ESR2 (estrogen receptor 2)
- P2RY13 (purinergic receptor P2Y13)
- PCOLCE (procollagen C-endopeptidase enhancer)
- CAV1 (caveolin 1)
- TNFRSF11A (TNF receptor superfamily member 11a)
